Relations of Homo sapiens CFAP65 in curated interaction databases, through Pathway Commons

CFAP65 interacts with CCNDBP1 (IntAct/BioGRID) [PMID 25416956]; GART (BioGRID) [PMID 26344197]; LRRK2 (IntAct) [PMID 31046837]; PRKAR1A (IntAct/BioGRID) [PMID 31980649].